Gene list: MRPL51
Species: Homo sapiens
Database: Enrichr library BioPlex 2017
Set type: proteins that physically interact with the named protein or belong to its complex
Resource: http://bioplex.hms.harvard.edu/

Genes (13):
MRPL4, MRPL37, RPL18, MRPL42, PDGFB, MRPL41, RPS8, MRPL12, MRPL50, MRPS30, MRPL39, MRPL10, MRPL47
